Organism: Danio rerio
Source: Alliance of Genome Resources disease annotations
Evidence codes: IEA electronic annotation

Associated genes (1):
- g6pd (glucose-6-phosphate dehydrogenase): implicated via orthology, IEA based on G6PD (Hsa)

Further genes annotated to more specific terms (3):
- slco1e1 (solute carrier organic anion transporter family, member 1E1)
- abcc3 (ATP-binding cassette, sub-family C (CFTR/MRP), member 3)
- abcc2 (ATP binding cassette subfamily C member 2)

Disease: neonatal jaundice
A pigmentation disease characterized by a high level of bilirubin in the blood, causing a yellowing of the skin and other tissues of a newborn infant.
Identifier: DOID:2383
Synonyms: icterus gravis neonatorum; neonatal icterus; physiological neonatal jaundice; severe jaundice in neonate; severe jaundice in newborn
Parent terms: is a pigmentation disease; is a Neonatal Hyperbilirubinemia
Child terms with annotated genes: Dubin-Johnson syndrome (3)
